EIF3J-AS1
Homo sapiens, miEAA, NPInter mature

microRNAs (24):
hsa-miR-129-5p, hsa-miR-133b, hsa-miR-139-3p, hsa-miR-152-3p, hsa-miR-154-3p, hsa-miR-181b-3p, hsa-miR-186-3p, hsa-miR-205-5p, hsa-miR-216a-3p, hsa-miR-300, hsa-miR-3184-3p, hsa-miR-362-5p, hsa-miR-3681-3p, hsa-miR-381-3p, hsa-miR-409-5p, hsa-miR-423-5p, hsa-miR-4262, hsa-miR-431-5p, hsa-miR-4644, hsa-miR-500b-5p, hsa-miR-532-3p, hsa-miR-5590-3p, hsa-miR-668-3p, hsa-miR-9-5p
